nuclear chromosome (GO:0000228)
Caenorhabditis elegans, WormEnrichr library GO Cellular Component AutoRIF Predicted zscore

Set type: genes predicted for the term from their co-expression with genes already linked to it

Genes (200):
let-418, K09E3.7, lsd-1, F46B6.5, hcp-1, swsn-7, apr-1, ama-1, hsr-9, hcp-4, snpc-4, ythc-2, mcm-10, scc-3, tba-1, smc-4, ced-4, athp-2, F40F8.11, npp-8, spd-2, lin-36, dog-1, trcs-2, rig-4,
npp-3, mcm-7, sftb-1, gon-4, plk-1, gldr-2, cdk-1, pqn-59, meg-4, nfi-1, mcm-4, pcn-1, aspm-1, jmjd-2, cfp-1, act-2, tim-1, ifet-1, zen-4, ced-9, nefr-1, nmy-2, meg-2, spr-5, tam-1,
cfim-2, mrg-1, sinh-1, rnr-1, trr-1, swsn-2.2, cyk-4, glp-1, atm-1, dpy-28, smrd-1, ulp-2, Y77E11A.7, mes-4, hrpk-2, attf-2, apc-1, ztf-8, mre-11, pcmd-1, npp-14, athp-1, mcm-2, aap-1, eri-1,
kle-2, capg-1, smc-6, gld-3, spt-16, dcap-2, swsn-4, citk-1, hcf-1, top-2, Y48G1C.8, ints-7, xpo-1, lex-1, scc-1, him-1, patr-1, lag-1, pole-1, citk-2, srgp-1, dscc-1, gon-14, npp-10, hira-1,
lin-65, cdc-5L, B0511.12, gfl-1, mes-1, icp-1, cdl-1, C32D5.10, mcd-1, efl-1, T24D1.2, set-21, jhdm-1, T07F8.4, set-2, smc-3, phf-10, rif-1.1, rcor-1, mel-28, mcm-3, orc-4, rsa-2, zyg-9, isw-1,
npp-5, ubr-5, sumv-1, dsh-2, sdc-1, clsp-1, lin-35, tres-1, smgl-2, brf-1, pbrm-1, mig-5, dnsn-1, snrp-200, gsox-1, ani-1, smc-5, sin-3, unc-59, T16G12.6, C49F5.6, mbtr-1, C50F2.2, tlk-1, pig-1,
fcd-2, pqe-1, rad-51, ppm-1.D, hrpf-2, bmk-1, wee-1.3, unc-71, sgo-1, pola-1, ccep-97, sur-2, pold-1, dut-1, drsh-1, nasp-2, F26G1.1, Y24F12A.1, ctf-4, hcp-6, ergo-1, npp-6, spdl-1, rgr-1, C50B6.3,
sup-17, lin-13, bltp-2, gei-6, npp-21, wnk-1, sas-1, unc-40, prp-8, lin-54, klp-19, mip-2, dpl-1, Y119C1A.1, F12F6.1, orc-1, hel-1, glel-1, apc-17, F23D12.2, evl-14, meg-3, emb-5, him-17, C08F8.3
